GO term: Notch receptor processing
Species: Sus scrofa
Database: Gene Ontology annotations
Description: The series of successive proteolytic cleavages of the Notch protein, which result in an active form of the receptor.
Identifier: GO:0007220
Synonyms: N receptor processing
Parent terms: is a protein metabolic process
Child terms with annotated genes: Notch receptor processing, ligand-dependent (1); Notch receptor processing, ligand-independent (1)
Aspect: biological process
Evidence codes: IBA biological aspect of ancestor; IEA electronic annotation; ISS sequence or structural similarity

Genes annotated directly (7):
- A0A8D0ZFZ2: involved in, IBA
- ADAM17 (ADAM metallopeptidase domain 17): involved in, IEA; ISS
- APH1A (aph-1 homolog A, gamma-secretase subunit): involved in, IBA; IEA
- APH1B (aph-1 homolog B, gamma-secretase subunit): involved in, IBA; IEA
- NCSTN (nicastrin): involved in, IBA; IEA
- PSEN1 (presenilin 1): involved in, IEA
- PSENEN (presenilin enhancer, gamma-secretase subunit): involved in, IBA

Further genes annotated to more specific terms (2):
- PSEN2 (presenilin 2)
- TM2D3 (TM2 domain containing 3)
